Organism: Xenopus laevis
Source: Gene Ontology annotations
Aspect: biological process
Evidence codes: IEA electronic annotation

Genes annotated directly (3):
- comt.2.S (catechol-O-methyltransferase gene 2 S homeolog): acts upstream of or within, IEA
- comt.S (catechol-O-methyltransferase S homeolog): acts upstream of or within, IEA
- dbh.S (dopamine beta-hydroxylase (dopamine beta-monooxygenase) S homeolog): acts upstream of or within, IEA

Further genes annotated to more specific terms (1):
th.S

GO term: catecholamine metabolic process
The chemical reactions and pathways involving any of a group of physiologically important biogenic amines that possess a catechol (3,4-dihydroxyphenyl) nucleus and are derivatives of 3,4-dihydroxyphenylethylamine.
Identifier: GO:0006584
Synonyms: catecholamine metabolism
Parent terms: is a biogenic amine metabolic process; is a catechol-containing compound metabolic process
Child terms with annotated genes: dopamine metabolic process (3); catecholamine biosynthetic process (1); catecholamine catabolic process (2)
